# ovary (part 1 of 2)

Organism: Danio rerio
Source: Alliance of Genome Resources curated wild-type expression
Aspect: zebrafish anatomy

Female reproductive organ.  The ovary is a bilobed cavitated organ located ventral to the swim bladder.

Genes expressed here (1178):
- aanat1: (Adult, RT-PCR) PMID:27179881
- aanat2: (Adult, RT-PCR) PMID:27179881
- abcb4: (Adult, RNA in situ) PMID:34921178
- abcc1: (Adult, RT-PCR) PMID:20842442
- abcc4: (Adult, RT-PCR) PMID:25478949
- abcc5: (Adult, RT-PCR) PMID:20869459
- abch1: (Adult, RT-PCR) PMID:19926124
- abhd12: (Adult, RT-PCR) PMID:27890673
- ace: (Adult, RT-PCR) PMID:38891786
- acox1: (Adult, RT-PCR) PMID:17090698
- acsl1a: (Adult, RT-PCR) PMID:24330521
- acsl1b: (Adult, RT-PCR) PMID:24330521
- acsl2: (Adult, RT-PCR) PMID:24330521
- acsl3a: (Adult, RT-PCR) PMID:24330521
- acsl3b: (Adult, RT-PCR) PMID:24330521
- acsl4a: (Adult, RT-PCR) PMID:24330521
- acsl4b: (Adult, RT-PCR) PMID:24330521
- acsl5: (Adult, RT-PCR) PMID:24330521
- acta2: (Adult, RT-PCR) PMID:38242380
- actb1: (Adult, RT-PCR) PMID:16996591
- actb2: (Adult, RT-PCR) PMID:28514663; (Adult, RT-PCR) PMID:21281742; 1 more
- actn1: (Adult, RT-PCR) PMID:19842183
- actn2b: (Adult, RT-PCR) PMID:19842183
- actn3a: (Adult, RT-PCR) PMID:19842183
- actn3b: (Adult, RT-PCR) PMID:19842183
- actn4: (Adult, RT-PCR) PMID:19842183
- acvr2ba: (Adult, RNA in situ) PMID:10459865; (Adult, RT-PCR) PMID:10459865
- adad1: (Adult, RT-PCR) PMID:37552671
- adap2: (Adult, RT-PCR) PMID:24711647
- adcyap1r1a: (Adult, RT-PCR) PMID:18757498; (Adult, RT-PCR) PMID:15713535
- adgra1a: (Adult, RT-PCR) PMID:25715737
- adgra1b: (Adult, RT-PCR) PMID:25715737
- adgra3 (adhesion G protein-coupled receptor A3): (Adult, RT-PCR) PMID:25715737
- adgrb2 (adhesion G protein-coupled receptor B2): (Adult, RT-PCR) PMID:25715737
- adgrd1: (Adult, RT-PCR) PMID:25715737
- adgrd2: (Adult, RT-PCR) PMID:25715737
- adgre10: (Adult, RT-PCR) PMID:25715737
- adgre11: (Adult, RT-PCR) PMID:25715737
- adgre12: (Adult, RT-PCR) PMID:25715737
- adgre13 (adhesion G protein-coupled receptor E13): (Adult, RT-PCR) PMID:25715737
- adgre14: (Adult, RT-PCR) PMID:25715737
- adgre17: (Adult, RT-PCR) PMID:25715737
- adgre19: (Adult, RT-PCR) PMID:25715737
- adgre5b.2: (Adult, RT-PCR) PMID:25715737
- adgre5b.3: (Adult, RT-PCR) PMID:25715737
- adgre7: (Adult, RT-PCR) PMID:25715737
- adgrf10: (Adult, RT-PCR) PMID:25715737
- adgrf3b: (Adult, RT-PCR) PMID:25715737
- adgrg10: (Adult, RT-PCR) PMID:25715737
- adgrg3: (Adult, RT-PCR) PMID:25715737
- adgrg7.1: (Adult, RT-PCR) PMID:25715737
- adgrg7.2: (Adult, RT-PCR) PMID:25715737
- adgrl2b.1: (Adult, RT-PCR) PMID:25715737
- adgrl3.1: (Adult, RT-PCR) PMID:25715737
- adgrl4: (Adult, RT-PCR) PMID:25715737
- adh5: (Adult, RT-PCR) PMID:22205629
- adh8a: (Adult, RT-PCR) PMID:22205629
- adh8b: (Adult, RT-PCR) PMID:22205629
- adipor1a: (Adult, RT-PCR) PMID:18489000
- adipor1b: (Adult, RT-PCR) PMID:18489000
- adipor2: (Adult, RT-PCR) PMID:18489000
- adra2a: (Adult, RT-PCR) PMID:16000146
- adra2b: (Adult, RT-PCR) PMID:16000146
- adra2c: (Adult, RT-PCR) PMID:16000146
- adra2da: (Adult, RT-PCR) PMID:16000146
- adra2db: (Adult, RNA in situ) PMID:16000146; (Adult, RT-PCR) PMID:16000146
- aff1: (Adult, RT-PCR) PMID:21047546
- ago1: (Adult, RT-PCR) PMID:21556854
- ago2: (Adult, RT-PCR) PMID:21556854
- ago3a (argonaute RISC catalytic component 3a): (Adult, RT-PCR) PMID:21556854
- ago3b: (Adult, RT-PCR) PMID:21556854
- ago4: (Adult, RT-PCR) PMID:21556854
- ahi1: (Adult, RT-PCR) PMID:16817020
- ahsa1a: (Adult, RT-PCR) PMID:35830921
- ahsa1b: (Adult, RT-PCR) PMID:35830921
- akt2: (Adult, RT-PCR) PMID:28132765
- aldh1a2: (Adult, RT-PCR) PMID:22205629; (Adult, RT-PCR) PMID:18158153; 2 more
- aldh1a3: (Adult, RT-PCR) PMID:22205629
- aldh1l1: (Adult, RT-PCR) PMID:24747731
- aldh2.1 (aldehyde dehydrogenase 2 family member, tandem duplicate 1): (Adult, RT-PCR) PMID:17312945
- aldh2.2: (Adult, RT-PCR) PMID:17312945
- alg13: (Adult, immunohistochemistry) PMID:21842534; (Adult, RT-PCR) PMID:16469398
- ambra1a: (Adult, RT-PCR) PMID:37106439
- ambra1b: (Adult, RNA in situ) PMID:37106439; (Adult, RT-PCR) PMID:37106439
- amer1: (Adult, RT-PCR) PMID:31290212
- amer2: (Adult, RT-PCR) PMID:31290212
- amer3: (Adult, RT-PCR) PMID:31290212
- amh: (Adult, RT-PCR) PMID:17374843; (Adult, RT-PCR) PMID:17937319; 7 more
- amph: (Adult, RT-PCR) PMID:26927518
- ankrd45: (Adult, RT-PCR) PMID:31208154
- ap1g1: (Adult, RT-PCR) PMID:37108275
- ap1m1: (Adult, RT-PCR) PMID:20652956
- ap1m2: (Adult, RT-PCR) PMID:20652956
- aplp2: (Adult, RT-PCR) PMID:22275008
- apoa1a: (Adult, RT-PCR) PMID:22205629
- apoeb: (Adult, RT-PCR) PMID:22205629
- appa (amyloid beta precursor protein a): (Adult, RT-PCR) PMID:22275008
- aqp10a: (Adult, RT-PCR) PMID:20149227
- aqp10b: (Adult, RT-PCR) PMID:20149227
- aqp11: (Adult, RT-PCR) PMID:20149227
- aqp12 (aquaporin 12): (Adult, RT-PCR) PMID:20149227
- aqp1a.1: (Adult, RT-PCR) PMID:20149227
- aqp1a.2: (Adult, RT-PCR) PMID:20149227
- aqp3a: (Adult, RT-PCR) PMID:20149227
- aqp4: (Adult, RT-PCR) PMID:20149227
- aqp7: (Adult, RT-PCR) PMID:20149227
- aqp8a.1: (Adult, RT-PCR) PMID:20149227
- aqp9b: (Adult, RT-PCR) PMID:20149227
- ar: (Juvenile:Days 45-89, RT-PCR) PMID:17942797; (Adult, RT-PCR) PMID:39475794; 6 more
- arl15b: (Adult, RT-PCR) PMID:29093028
- asgr1a: (Adult, RT-PCR) PMID:31689552
- asic2: (Adult, RT-PCR) PMID:28265462
- asic4b: (Adult, RT-PCR) PMID:28265462
- asip1: (Adult, RT-PCR) PMID:36801393; (Adult, RT-PCR) PMID:36290123
- asip2b: (Adult, RT-PCR) PMID:36290123; (Adult, RT-PCR) PMID:36801393
- asmt: (Adult, RT-PCR) PMID:27179881
- atf5a: (Adult, RT-PCR) PMID:35226401
- atf5b (activating transcription factor 5b): (Adult, RT-PCR) PMID:35226401
- atp2b1a: (Adult, RT-PCR) PMID:17915033
- atp2b1b: (Adult, RT-PCR) PMID:17915033
- atp2b2: (Adult, RT-PCR) PMID:17915033
- atp2b3a: (Adult, RT-PCR) PMID:17915033
- atp5f1a: (Adult, RT-PCR) PMID:31518507
- atp6ap1b: (Adult, RT-PCR) PMID:23375000
- atp6v0ca: (Adult, RT-PCR) PMID:23375000
- atp6v0d1: (Adult, RT-PCR) PMID:23375000
- atp6v1e1b: (Adult, RT-PCR) PMID:23375000
- atp6v1h: (Adult, RT-PCR) PMID:23375000
- b2m: (Adult, RT-PCR) PMID:17492136
- badb: (Adult, RT-PCR) PMID:16888646; (Adult, RT-PCR) PMID:12727206
- baxa (BCL2 associated X, apoptosis regulator a): (Adult, RT-PCR) PMID:16888646
- baxb: (Adult, RT-PCR) PMID:16888646
- bbc3: (Adult, RT-PCR) PMID:16888646
- bcl2a: (Adult, RT-PCR) PMID:16888646
- bcl2l1: (Adult, RT-PCR) PMID:16888646
- bcl2l10: (Adult, RT-PCR) PMID:16888646
- bcl3: (Adult, RT-PCR) PMID:28265462
- bco1: (Adult, RT-PCR) PMID:22205629
- bdnf: (Adult, RT-PCR) PMID:39475794
- bida: (Adult, RT-PCR) PMID:16888646
- bik: (Adult, RT-PCR) PMID:16888646
- bmf1: (Adult, RT-PCR) PMID:16888646
- bmf2: (Adult, RT-PCR) PMID:16888646
- bmi1a: (Adult, RT-PCR) PMID:29985950
- bmp15: (Juvenile:Days 30-44, RT-PCR) PMID:32222764; (Juvenile:Days 30-44, RNA in situ) PMID:27642754; 3 more
- bmpr1bb: (Adult, RT-PCR) PMID:21775673
- bmpr2a (bone morphogenetic protein receptor type 2a): (Adult, RNA in situ) PMID:27642754
- bmpr2b: (Adult, RNA in situ) PMID:27642754
- bnc2: (Larval:Days 21-29, RNA in situ) PMID:19956727
- bncr (bouncer): (Adult, expression assay) PMID:30190407
- boka (BCL2 family apoptosis regulator BOK a): (Adult, RT-PCR) PMID:16888646
- bokb: (Adult, RT-PCR) PMID:16888646
- brca2: (Juvenile:Days 30-44, RNA in situ) PMID:21483806; (Larval:Days 21-29, RNA in situ) PMID:21483806
- brd2a: (Adult, RNA in situ) PMID:18402692; (Adult, northern) PMID:18402692; 2 more
- brd2b: (Adult, northern) PMID:18402692; (Adult, RNA in situ) PMID:18402692
- btbd2a: (Adult, northern) PMID:16936789; (Adult, RT-PCR) PMID:16936789
- btg4: (Adult, RNA in situ) PMID:18335061
- c1ql4l (complement component 1, q subcomponent-like 4 like): (Adult, RT-PCR) PMID:18514183
- ca10a: (Adult, RT-PCR) PMID:26218428
- ca10b: (Adult, RT-PCR) PMID:26218428
- ca15b: (Adult, RT-PCR) PMID:23174774
- ca2: (Adult, RT-PCR) PMID:18322140
- ca8: (Adult, RT-PCR) PMID:23087022
- cacnb2a: (Adult, RT-PCR) PMID:18419826
- cacnb2b: (Adult, RT-PCR) PMID:18419826
- cacnb4a: (Adult, RT-PCR) PMID:18682574
- cacnb4b: (Adult, RT-PCR) PMID:18682574
- cahz: (Adult, RT-PCR) PMID:18322140
- calcr: (Adult, RT-PCR) PMID:21542008
- calcrl2: (Adult, RT-PCR) PMID:21542008
- calcrla: (Adult, RT-PCR) PMID:21542008
- calcrlb (calcitonin receptor like receptor b): (Adult, RT-PCR) PMID:21542008
- camk1db: (Adult, western) PMID:22107949; (Adult, RT-PCR) PMID:24099663
- camk2n2a (calcium/calmodulin dependent protein kinase II inhibitor 2a): (Adult, RT-PCR) PMID:20925123
- camk2n2b: (Adult, RT-PCR) PMID:20925123
- canx: (Adult, RT-PCR) PMID:23873374
- casp3a: (Adult, RT-PCR) PMID:28856758
- casr: (Adult, RT-PCR) PMID:24381181
- catip: (Adult, RT-PCR) PMID:24475127
- cbr1l: (Adult, RT-PCR) PMID:19551897; (Adult, RT-PCR) PMID:16197550
- cbx2: (Adult, RT-PCR) PMID:32230868
- cbx3a: (Adult, RT-PCR) PMID:25985063
- cbx4: (Adult, RT-PCR) PMID:32230868
- cbx6a: (Adult, RT-PCR) PMID:32230868
- cbx6b: (Adult, RT-PCR) PMID:32230868
- cbx7a: (Adult, RT-PCR) PMID:32230868
- cbx7b: (Adult, RT-PCR) PMID:32230868
- cbx8a: (Adult, RT-PCR) PMID:32230868
- cbx8b: (Adult, RT-PCR) PMID:32230868
- ccdc57: (Adult, RT-PCR) PMID:36669737
- ccdc80 (coiled-coil domain containing 80): (Adult, RT-PCR) PMID:25205658
- ccdc80l1: (Adult, RT-PCR) PMID:22384085
- ccnb1: (Adult, RT-PCR) PMID:38242380
- ccnb2: (Adult, RT-PCR) PMID:17374843
- ccng2: (Adult, RT-PCR) PMID:17374843
- ccnh: (Adult, RT-PCR) PMID:17287831; (Adult, northern) PMID:17287831
- cd180: (Adult, RT-PCR) PMID:25681741
- cd247: (Adult, RT-PCR) PMID:17719728
- cd247l: (Adult, RT-PCR) PMID:17719728
- cd59a: (Adult, RT-PCR) PMID:23707788
- cd9r: (Adult, RT-PCR) PMID:28265462
- cdc20: (Adult, RT-PCR) PMID:38242380
- cdk1: (Adult, RT-PCR) PMID:39243300
- cdk10: (Adult, RT-PCR) PMID:23902762
- cdk21: (Adult, RT-PCR) PMID:30763280
- cdk4: (Adult, RT-PCR) PMID:30763280
- cdk6: (Adult, RT-PCR) PMID:30763280
- cdk7: (Adult, northern) PMID:17287831; (Adult, RT-PCR) PMID:17287831
- cdkl1: (Adult, RT-PCR) PMID:21747697
- cdkl5: (Adult, RT-PCR) PMID:26927518
- cdt1: (Adult, RNA-seq) PMID:37961805
- ceacam1: (Adult, RT-PCR) PMID:34252160
- cel.1: (Adult, RT-PCR) PMID:33662568
- cel.2: (Adult, RT-PCR) PMID:33662568
- celf1: (Adult, western) PMID:16168720
- celsr2: (Adult, RT-PCR) PMID:25715737
- cep55l: (Adult, RT-PCR) PMID:25667221
- ces2a (carboxylesterase 2a): (Adult, RT-PCR) PMID:22205629
- cfap418: (Adult, RT-PCR) PMID:27008867
- cfp (complement factor properdin): (Adult, RT-PCR) PMID:23416932
- cga: (Adult, RT-PCR) PMID:18248232; (Adult, RT-PCR) PMID:36801393
- chd7: (Adult, RT-PCR) PMID:27418670
- chn1: (Adult, RT-PCR) PMID:38242380
- cldn1 (claudin 1): (Adult, RT-PCR) PMID:20553723
- cldn11b: (Adult, RT-PCR) PMID:20553723
- cldn12: (Adult, RT-PCR) PMID:20553723
- cldn15a: (Adult, RT-PCR) PMID:20553723
- cldn15la: (Adult, RT-PCR) PMID:20553723
- cldn2 (claudin 2): (Adult, RT-PCR) PMID:20553723
- cldn3c: (Adult, RT-PCR) PMID:20553723
- cldn3d: (Adult, RT-PCR) PMID:20553723
- cldn7b: (Adult, RT-PCR) PMID:20553723
- cldn8.1: (Adult, RT-PCR) PMID:20553723
- cldna: (Adult, RT-PCR) PMID:20553723
- cldnb: (Adult, RT-PCR) PMID:20553723
- cldnd: (Adult, RT-PCR) PMID:20553723
- cldne: (Adult, RT-PCR) PMID:20553723
- cldnf: (Adult, RT-PCR) PMID:20553723
- cldng: (Adult, RT-PCR) PMID:20553723
- cldni (claudin i): (Adult, RT-PCR) PMID:20553723
- cldnj: (Adult, RT-PCR) PMID:20553723
- clocka: (Adult, RT-PCR) PMID:27179881
- clu: (Adult, RT-PCR) PMID:21385939
- cmah: (Adult, RT-PCR) PMID:30405127
- cmasa: (Adult, RT-PCR) PMID:30405127
- cnga3a: (Adult, RT-PCR) PMID:16887101
- cnn2: (Adult, RT-PCR) PMID:28265462
- cnnm2a: (Adult, RT-PCR) PMID:23636770
- cnnm2b: (Adult, RT-PCR) PMID:23636770
- comta: (Adult, RNA in situ) PMID:28844929
- cox8a: (Adult, RT-PCR) PMID:38242380
- crabp2a: (Adult, RT-PCR) PMID:15661643; (Adult, RT-PCR) PMID:23458901
- crhr1: (Adult, RT-PCR) PMID:33503614
- crp1: (Adult, RT-PCR) PMID:25985063
- cry1b: (Adult, RT-PCR) PMID:27614751
- cry2: (Adult, RT-PCR) PMID:27614751
- cry3a: (Adult, RT-PCR) PMID:27179881; (Adult, RT-PCR) PMID:27614751
- cry3b: (Adult, RT-PCR) PMID:27614751
- cry4: (Adult, RT-PCR) PMID:27614751
- cry5: (Adult, RT-PCR) PMID:27614751
- ctnnb1: (Adult, RT-PCR) PMID:28856758; (Adult, RT-PCR) PMID:24920039; 1 more
- ctsla: (Adult, RT-PCR) PMID:17027199
- cyp11a1.1: (Adult, RT-PCR) PMID:29849943; (Adult, RT-PCR) PMID:27580802; 6 more
- cyp11a1.2: (Juvenile:Days 45-89, RT-PCR) PMID:34932120; (Adult, RT-PCR) PMID:23671259; 3 more
- cyp11c1: (Adult, RT-PCR) PMID:25257909; (Juvenile:Days 30-44, RT-PCR) PMID:32222764
- cyp17a1: (Adult, RT-PCR) PMID:31301284; (Adult, RT-PCR) PMID:38242380; 4 more
- cyp17a2: (Adult, RT-PCR) PMID:28856758
- cyp19a1a: (Adult, northern) PMID:11159846; (Adult, RNA in situ) PMID:15939378; 19 more
- cyp19a1b: (Adult, primer extension) PMID:16841311; (Adult, RT-PCR) PMID:30817317; 2 more
- cyp1a: (Adult, RT-PCR) PMID:17445853; (Adult, RT-PCR) PMID:17884332
- cyp1b1: (Adult, RT-PCR) PMID:17445853
- cyp1c1: (Adult, RT-PCR) PMID:17445853
- cyp1c2: (Adult, RT-PCR) PMID:17445853
- cyp26a1: (Adult, RT-PCR) PMID:25966166; (Adult, RT-PCR) PMID:22205629; 3 more
- cyp26b1: (Adult, RNA in situ) PMID:24040125
- cyp26c1: (Adult, RT-PCR) PMID:16455818; (Adult, RT-PCR) PMID:25966166
- cyp2k6: (Adult, RT-PCR) PMID:15907766
- cyp2p6: (Adult, RT-PCR) PMID:17157820
- cyp2r1: (Adult, RT-PCR) PMID:28514663
- cyp3a65: (Adult, RT-PCR) PMID:24121122
- cyp3c1: (Adult, RT-PCR) PMID:16414346
- cyp51a1: (Adult, RT-PCR) PMID:24361620
- cyyr1: (Adult, RT-PCR) PMID:21281742
- daxx: (Adult, RT-PCR) PMID:25862973
- dazl: (Adult, RT-PCR) PMID:25257909
- dct: (Adult, RT-PCR) PMID:19659755
- ddc: (Adult, RT-PCR) PMID:23940784
- ddit4 (DNA damage inducible transcript 4): (Adult, RT-PCR) PMID:23300740
- ddx4: (Juvenile:Days 45-89, RT-PCR) PMID:33309050; (Adult, RNA in situ) PMID:28856758; 11 more
- dgcr8: (Adult, RT-PCR) PMID:32296464
- dhfr: (Juvenile:Days 30-44, RT-PCR) PMID:38324257
- dicer1: (Adult, RT-PCR) PMID:26124959
- dio1: (Adult, RT-PCR) PMID:30817317
- dio3a: (Adult, RT-PCR) PMID:30817317
- dio3b: (Adult, RT-PCR) PMID:30817317
- dmc1: (Adult, RNA in situ) PMID:23228893
- dmrt1: (Juvenile:Days 30-44, RT-PCR) PMID:28203731; (Adult, RNA in situ) PMID:15809088; 9 more
- dmrt2b: (Adult, RT-PCR) PMID:18358846
- dmrt3a: (Adult, RT-PCR) PMID:18282142
- dmrta2: (Adult, RNA in situ) PMID:15474464; (Adult, RT-PCR) PMID:15474464
- dna2: (Adult, RT-PCR) PMID:23368736
- dnaaf4: (Adult, RT-PCR) PMID:23650548
- dnd1: (Adult, RT-PCR) PMID:24307300
- dnmt1: (Adult, RT-PCR) PMID:32296464
- dnmt3aa: (Adult, RT-PCR) PMID:22450363
- dnmt3ab: (Adult, RT-PCR) PMID:22450363
- dnmt3ba: (Adult, RT-PCR) PMID:22450363
- dnmt3bb.1: (Adult, RT-PCR) PMID:22450363
- dnmt3bb.2: (Adult, RT-PCR) PMID:22450363; (Adult, RT-PCR) PMID:16236173
- dnmt3bb.3: (Adult, RT-PCR) PMID:22450363; (Adult, RT-PCR) PMID:16236173
- drc9: (Adult, RT-PCR) PMID:24787902
- dre-let-7h: (Adult, RNA-seq) PMID:35020925
- dre-let-7i: (Adult, RNA-seq) PMID:35020925
- dre-mir-107 (microRNA 107): (Adult, RNA-seq) PMID:35020925
- dre-mir-130a-1: (Adult, RNA-seq) PMID:35020925
- dre-mir-135a: (Adult, RNA-seq) PMID:35020925
- dre-mir-139: (Adult, RNA-seq) PMID:35020925
- dre-mir-143-1: (Adult, RNA-seq) PMID:35020925
- dre-mir-146b-1: (Adult, RNA-seq) PMID:35020925
- dre-mir-152: (Adult, RNA-seq) PMID:35020925
- dre-mir-153a: (Adult, RNA-seq) PMID:35020925
- dre-mir-15b: (Adult, RNA-seq) PMID:35020925
- dre-mir-182: (Adult, RNA-seq) PMID:35020925
- dre-mir-183 (microRNA 183): (Adult, RNA-seq) PMID:35020925
- dre-mir-190a: (Adult, RNA-seq) PMID:35020925
- dre-mir-205: (Adult, RNA-seq) PMID:35020925
- dre-mir-21-1: (Adult, RT-PCR) PMID:32296464
- dre-mir-214aos: (Adult, RNA-seq) PMID:35020925
- dre-mir-216a: (Adult, RNA-seq) PMID:35020925
- dre-mir-216b: (Adult, RNA-seq) PMID:35020925
- dre-mir-222 (microRNA 222): (Adult, RNA-seq) PMID:35020925
- dre-mir-26b: (Adult, RNA-seq) PMID:35020925
- dre-mir-27e: (Adult, RNA-seq) PMID:35020925
- dre-mir-301a-1: (Adult, RNA-seq) PMID:35020925
- dre-mir-30b (microRNA 30b): (Adult, RNA-seq) PMID:35020925
- dre-mir-31: (Adult, RNA-seq) PMID:35020925
- dre-mir-429 (microRNA 429): (Adult, RT-PCR) PMID:32697314; (Adult, RNA-seq) PMID:35020925
- dre-mir-451a: (Adult, RNA-seq) PMID:35020925
- dre-mir-462: (Adult, RNA-seq) PMID:35020925
- dre-mir-723: (Adult, RNA-seq) PMID:35020925
- dre-mir-731 (microRNA 731): (Adult, RNA-seq) PMID:35020925
- dre-mir-7547os: (Adult, RNA-seq) PMID:35020925
- dre-mir-7ba: (Adult, RNA-seq) PMID:35020925
- dre-mir-96: (Adult, RNA-seq) PMID:35020925
- dre-mir-99-1: (Adult, RNA-seq) PMID:35020925
- dre-mir-99-2: (Adult, RNA-seq) PMID:35020925
- dusp6: (Adult, RT-PCR) PMID:29544468
- e2f5: (Adult, RNA in situ) PMID:19578977; (Adult, RT-PCR) PMID:19578977
- eed: (Adult, RT-PCR) PMID:29985950; (Adult, RT-PCR) PMID:34831364
- eef1a1a: (Adult, RT-PCR) PMID:31950975
- eef1a1b: (Adult, RT-PCR) PMID:31950975
- eef1a1l1: (Adult, RT-PCR) PMID:21281742; (Adult, RT-PCR) PMID:17492136; 2 more
- eef1a2 (eukaryotic translation elongation factor 1 alpha 2): (Adult, RT-PCR) PMID:31950975
- efna1b: (Adult, RT-PCR) PMID:28265462
- egf: (Adult, RT-PCR) PMID:17884332; (Adult, RT-PCR) PMID:15115721; 2 more
- egfra (epidermal growth factor receptor a (erythroblastic leukemia viral (v-erb-b) oncogene homolog, avian)): (Adult, northern) PMID:15115721; (Adult, RT-PCR) PMID:33790865; 5 more
- egfrb: (Adult, RT-PCR) PMID:35111746
- elavl2: (Adult, RT-PCR) PMID:21337467
- elovl2: (Adult, RT-PCR) PMID:32880080; (Adult, RT-PCR) PMID:19615462
- elovl4a: (Adult, RT-PCR) PMID:20601113
- elovl4b: (Adult, RT-PCR) PMID:20601113
- elovl5: (Adult, RT-PCR) PMID:32880080; (Adult, RT-PCR) PMID:19615462
- eng (endoglin): (Adult, RT-PCR) PMID:31064821
- enpp2: (Adult, RT-PCR) PMID:30629186
- epas1b: (Adult, RT-PCR) PMID:16997637
- epb41b (erythrocyte membrane protein band 4.1b): (Adult, western) PMID:20887560
- epg5 (ectopic P-granules 5 autophagy tethering factor): (Adult, RT-PCR) PMID:30806141
- esr1: (Adult, RT-PCR) PMID:39475794; (Adult, RT-PCR) PMID:22205629; 7 more
- esr2a: (Adult, RT-PCR) PMID:31301284; (Adult, RT-PCR) PMID:30817317; 4 more
- esr2b: (Adult, RT-PCR) PMID:12021076; (Adult, RT-PCR) PMID:33790865; 3 more
- etv7 (ETS variant transcription factor 7): (Adult, RT-PCR) PMID:24357328
- eys: (Adult, RT-PCR) PMID:31120796
- ezh1: (Adult, RT-PCR) PMID:29985950
- ezh2: (Adult, RT-PCR) PMID:29985950
- fabp10a: (Adult, RT-PCR) PMID:24299108
- fabp10b: (Adult, RT-PCR) PMID:24299108; (Adult, RT-PCR) PMID:19843178
- fabp1b.1: (Adult, RT-PCR) PMID:19953126
- fabp1b.2: (Adult, RT-PCR) PMID:19953126; (Adult, RT-PCR) PMID:26658423
- fabp3: (Adult, RT-PCR) PMID:17480210
- fabp4a: (Adult, RT-PCR) PMID:22520026; (Adult, RT-PCR) PMID:17480210
- fabp4b: (Adult, RT-PCR) PMID:18445037
- fabp6: (Adult, RT-PCR) PMID:18492067; (Adult, RNA in situ) PMID:18492067
- fabp7a: (Adult, RT-PCR) PMID:24299108
- fabp7b: (Adult, RT-PCR) PMID:24299108
- fads2: (Adult, RT-PCR) PMID:19615462
- fam76b (family with sequence similarity 76 member B): (Adult, RT-PCR) PMID:37838209
- fancl (FA complementation group L): (Juvenile:Days 30-44, RNA in situ) PMID:20661450
- fas: (Adult, RT-PCR) PMID:25071022
- faslg: (Adult, RT-PCR) PMID:25071022
- fbxo3: (Adult, RT-PCR) PMID:32859728
- fcer1g: (Adult, RT-PCR) PMID:17719728
- fcer1gl: (Adult, RT-PCR) PMID:17719728
- fdx1: (Adult, RT-PCR) PMID:26650568
- fdx1b: (Adult, RT-PCR) PMID:26650568
- fgfrl1a: (Adult, northern) PMID:15652159; (Adult, RT-PCR) PMID:15652159
- fgfrl1b: (Adult, RT-PCR) PMID:15652159; (Adult, northern) PMID:15652159
- figla: (Adult, RNA in situ) PMID:30184072; (Larval:Days 21-29, RNA in situ) PMID:30184072; 3 more
- fn1b: (Adult, RT-PCR) PMID:15749003
- folr: (Juvenile:Days 30-44, RT-PCR) PMID:38324257
- foxl1 (forkhead box L1): (Adult, RT-PCR) PMID:16980626
- foxl2a: (Adult, RT-PCR) PMID:28193729; (Adult, RT-PCR) PMID:29849943; 7 more
- foxl2b: (Larval:Days 21-29, RT-PCR) PMID:28193729; (Juvenile:Days 45-89, RT-PCR) PMID:28193729; 4 more
- foxo3a: (Adult, RT-PCR) PMID:20674670
- foxp3a: (Adult, RT-PCR) PMID:33309050; (Juvenile:Days 45-89, RT-PCR) PMID:33309050
- foxr1 (forkhead box R1): (Adult, expression assay) PMID:30155373; (Adult, RT-PCR) PMID:30155373; 1 more
- fpgs: (Juvenile:Days 30-44, RT-PCR) PMID:38324257
- fshb: (Adult, RT-PCR) PMID:18248232; (Adult, RT-PCR) PMID:36801393; 1 more
- fshr: (Adult, RT-PCR) PMID:39475794; (Adult, RT-PCR) PMID:17884332; 7 more
- fsta: (Adult, RT-PCR) PMID:15329331; (Adult, RT-PCR) PMID:18074148
- fth1a: (Adult, RT-PCR) PMID:25985063
- fto: (Adult, RT-PCR) PMID:39414090
- fundc1: (Adult, RT-PCR) PMID:31827208
- galnt3: (Adult, RT-PCR) PMID:40306380
- galr2a: (Adult, RT-PCR) PMID:35293264
- galr2b: (Adult, RT-PCR) PMID:35293264
- gamt: (Adult, RNA in situ) PMID:20409172
- gapdh: (Adult, RT-PCR) PMID:16210364; (Adult, RT-PCR) PMID:16197550
- gapdhs: (Adult, RT-PCR) PMID:17492136; (Adult, RT-PCR) PMID:21281742
- gata4: (Adult, RT-PCR) PMID:28856758
- gatm: (Adult, RNA in situ) PMID:20409172
- gb:ck139976: (Adult, RT-PCR) PMID:28265462
- gdf11: (Adult, RT-PCR) PMID:15886039
- gdf3 (growth differentiation factor 3): (Adult, RT-PCR) PMID:35222539
- gdf7: (Adult, RT-PCR) PMID:10022976
- gdf9: (Adult, RNA in situ) PMID:31399485; (Adult, RT-PCR) PMID:32296464; 5 more
- ggh: (Juvenile:Days 30-44, RT-PCR) PMID:38324257
- ghra: (Adult, RT-PCR) PMID:20230916
- ghrb: (Adult, RT-PCR) PMID:20230916
- ghrhrl: (Adult, RT-PCR) PMID:18757498
- ghrl: (Adult, RT-PCR) PMID:19027742
- gig2a: (Adult, RT-PCR) PMID:23593256
- gig2d: (Adult, RT-PCR) PMID:23593256
- gig2e: (Adult, RT-PCR) PMID:23593256
- gig2h (grass carp reovirus (GCRV)-induced gene 2h): (Adult, RT-PCR) PMID:23593256
- gig2i: (Adult, RT-PCR) PMID:23593256
- gig2j: (Adult, RT-PCR) PMID:23593256
- gig2k: (Adult, RT-PCR) PMID:23593256
- gig2l: (Adult, RT-PCR) PMID:23593256
- gig2n: (Adult, RT-PCR) PMID:23593256
- gig2o: (Adult, RT-PCR) PMID:23593256
- gig2p: (Adult, RT-PCR) PMID:23593256
- gig2q: (Adult, RT-PCR) PMID:23593256
- gimap (GTPase, IMAP family member): (Adult, RT-PCR) PMID:28265462
- gja1b: (Adult, nuclease protection assay) PMID:15895415
- gja5a: (Adult, RT-PCR) PMID:14704230
- gjb1a: (Juvenile:Days 45-89, RT-PCR) PMID:24811980
- gjb8: (Juvenile:Days 45-89, RT-PCR) PMID:24811980; (Adult, RT-PCR) PMID:20737512
- gjc4a.1: (Adult, RT-PCR) PMID:17374843
- glis3: (Adult, RT-PCR) PMID:30555422
- gmcl1: (Adult, RNA in situ) PMID:16759283
- gnaq: (Adult, RT-PCR) PMID:36437928
- gnrh2: (Adult, RT-PCR) PMID:21669817; (Adult, RT-PCR) PMID:28400274
- gnrh3: (Adult, RT-PCR) PMID:16132106; (Adult, RT-PCR) PMID:28400274; 1 more
- gnrhr1: (Adult, RT-PCR) PMID:21669817; (Adult, RT-PCR) PMID:28400274
- gnrhr2: (Adult, RT-PCR) PMID:21669817; (Adult, RT-PCR) PMID:28400274
- gnrhr3: (Adult, RT-PCR) PMID:21669817; (Adult, RT-PCR) PMID:28400274
- gnrhr4: (Adult, RT-PCR) PMID:28400274; (Adult, RT-PCR) PMID:21669817
- golm1: (Adult, RT-PCR) PMID:28265462
- gper1: (Adult, RT-PCR) PMID:19228597
- gpia: (Adult, RT-PCR) PMID:19166981; (Adult, northern) PMID:19166981
- gpr132a: (Adult, RT-PCR) PMID:26614909
- gpr132b: (Adult, RT-PCR) PMID:26614909
- gpr161a: (Adult, RT-PCR) PMID:31884103
- gpr161b: (Adult, RT-PCR) PMID:31884103
- gpr27: (Adult, RT-PCR) PMID:22951640
- gpr84 (G protein-coupled receptor 84): (Adult, RT-PCR) PMID:24704214
- greb1: (Adult, RT-PCR) PMID:28606834
- gsc: (Adult, northern) PMID:7600961
- gsdf: (Adult, RNA in situ) PMID:28856758; (Adult, RT-PCR) PMID:32296464; 2 more
- gsk3ba: (Juvenile:Days 30-44, RT-PCR) PMID:24920039; (Adult, RT-PCR) PMID:24920039
- gsta.1: (Adult, RT-PCR) PMID:25461745
- gsta3: (Adult, RT-PCR) PMID:25461745
- gstm.1: (Adult, RT-PCR) PMID:25461745
- gstm.2: (Adult, RT-PCR) PMID:25461745
- gsto2: (Adult, RT-PCR) PMID:25461745
- gstp1.2: (Adult, RT-PCR) PMID:25461745
- gstr: (Adult, RT-PCR) PMID:25461745
- gstt1a: (Adult, RT-PCR) PMID:25461745
- gstt2: (Adult, RT-PCR) PMID:25461745
- gstz1: (Adult, RT-PCR) PMID:25461745
- gtf3aa: (Adult, RT-PCR) PMID:31999691
- gtf3ab: (Adult, RT-PCR) PMID:31999691
- gtpbp3: (Adult, RT-PCR) PMID:27184967
- gucy1a1: (Adult, RT-PCR) PMID:29627575
- gucy1a2 (guanylate cyclase 1 soluble subunit alpha 2): (Adult, RT-PCR) PMID:29627575
- gucy1b1 (guanylate cyclase 1 soluble subunit beta 1): (Adult, RT-PCR) PMID:29627575
- h2af1al: (Adult, western) PMID:23946537
- haus3: (Adult, northern) PMID:26269593
- hcst: (Adult, RT-PCR) PMID:17719728
- hemgn (hemogen): (Adult, RT-PCR) PMID:30097520
- henmt1: (Juvenile:Days 30-44, RNA in situ) PMID:20859253; (Adult, RT-PCR) PMID:20859253
- hes2.1: (Adult, RT-PCR) PMID:22808219
- hif1ab: (Adult, RT-PCR) PMID:16997637
- hif1al: (Adult, RT-PCR) PMID:26765566; (Adult, RT-PCR) PMID:33037038; 1 more
- hmgb1a: (Adult, RT-PCR) PMID:20804857
- hmgb1b: (Adult, RT-PCR) PMID:20804857
- hmgb2a: (Adult, RT-PCR) PMID:20804857
- hmgb2b: (Adult, RT-PCR) PMID:20804857
- hmgb3a: (Adult, RT-PCR) PMID:20804857
- hmgb3b: (Adult, RT-PCR) PMID:20804857
- hnrnpub: (Adult, RNA-seq) PMID:34083748
- hpf1: (Adult, RT-PCR) PMID:29549427
- hprt1: (Adult, RT-PCR) PMID:17492136
- hsd11b2: (Adult, RT-PCR) PMID:30817317
- hsd17b1: (Adult, RT-PCR) PMID:31301284; (Adult, RT-PCR) PMID:29849943; 1 more
- hsd17b2: (Adult, RT-PCR) PMID:17085046; (Adult, RT-PCR) PMID:28856758
- hsd17b3: (Adult, RT-PCR) PMID:30817317; (Adult, RT-PCR) PMID:28856758; 1 more
- hsd3b1: (Adult, RT-PCR) PMID:25974401; (Adult, RT-PCR) PMID:31301284
- hsd3b2: (Adult, RT-PCR) PMID:27580802; (Adult, RT-PCR) PMID:25974401
- hsp70.1: (Adult, RT-PCR) PMID:17374843
- htr2cl1 (5-hydroxytryptamine (serotonin) receptor 2C, G protein-coupled-like 1): (Adult, RT-PCR) PMID:22521866
- hvcn1: (Adult, RT-PCR) PMID:28774948
- ids: (Adult, RT-PCR) PMID:19761845
- ifitm1: (Adult, RT-PCR) PMID:25613417
- ifitm5: (Adult, RT-PCR) PMID:25613417
- ifng1r (interferon gamma related): (Juvenile:Days 45-89, RT-PCR) PMID:33309050
- igf1: (Adult, RT-PCR) PMID:25584412; (Adult, RT-PCR) PMID:11956169
- igf1ra: (Adult, RT-PCR) PMID:11956169
- igf1rb: (Adult, RT-PCR) PMID:11956169
- igf2a: (Adult, RT-PCR) PMID:11956169; (Adult, RT-PCR) PMID:25584412
- igf2b: (Adult, RT-PCR) PMID:25584412; (Adult, RT-PCR) PMID:19759899
- igf3: (Adult, RNA in situ) PMID:25798815; (Juvenile:Days 30-44, RNA in situ) PMID:33276384; 7 more
- igfals (insulin like growth factor binding protein, acid labile subunit): (Adult, RT-PCR) PMID:32828812
- igfbp1a: (Adult, RT-PCR) PMID:31170402
- igfbp1b (insulin like growth factor binding protein 1b): (Adult, RT-PCR) PMID:31170402
- igfbp2b: (Adult, RT-PCR) PMID:19081843; (Adult, RT-PCR) PMID:31170402
- igfbp3: (Adult, RT-PCR) PMID:31170402
- igfbp5a (insulin like growth factor binding protein 5a): (Adult, RT-PCR) PMID:31170402
- igfbp5b: (Adult, RT-PCR) PMID:31170402
- igfbp6a: (Adult, RT-PCR) PMID:19279291
- igfbp6b: (Adult, RT-PCR) PMID:19279291
- igfbp7: (Adult, RT-PCR) PMID:19542015
- ight: (Adult, immunohistochemistry) PMID:33858963; (Adult, RT-PCR) PMID:33858963; 1 more
- igsf11: (Adult, RT-PCR) PMID:22916035
- il4r.1: (Adult, RT-PCR) PMID:22547699
- il4r.2: (Adult, RT-PCR) PMID:22547699
- inha: (Adult, RT-PCR) PMID:32296464; (Adult, RT-PCR) PMID:19602521
- inhbaa: (Adult, RT-PCR) PMID:15329331; (Adult, RT-PCR) PMID:17884332
- inhbb: (Adult, RT-PCR) PMID:17884332; (Adult, RT-PCR) PMID:15329331
- insl3: (Adult, western) PMID:38791457; (Adult, RT-PCR) PMID:18852059; 2 more
- insl5a: (Adult, RT-PCR) PMID:18852059; (Adult, RT-PCR) PMID:20015397
- insra: (Adult, RT-PCR) PMID:36659257
- insrb: (Adult, RT-PCR) PMID:36659257
- irf4a: (Adult, RT-PCR) PMID:25735871
- irf4b: (Adult, RT-PCR) PMID:25735871
- irf5: (Adult, RT-PCR) PMID:20637800
- irf7 (interferon regulatory factor 7): (Adult, RT-PCR) PMID:20637800
- irs1: (Adult, RT-PCR) PMID:29390112
- irx3a: (Adult, western) PMID:39414090; (Adult, RT-PCR) PMID:39414090
- isca1: (Adult, RT-PCR) PMID:27614751
- jak3: (Adult, RT-PCR) PMID:36291730
- kcna1a: (Adult, RT-PCR) PMID:23636770
- kcnh1a: (Adult, RT-PCR) PMID:22927438
- kcnh1b: (Adult, RT-PCR) PMID:22927438
- kcnh8: (Adult, RT-PCR) PMID:22951640
- kcnj10a: (Adult, RT-PCR) PMID:23636770
- kcnj13: (Adult, RT-PCR) PMID:17553638
- kcnk5a: (Adult, RT-PCR) PMID:24453984
- kcnk5b: (Adult, RT-PCR) PMID:24453984
- kctd10: (Adult, RT-PCR) PMID:24705121
- khdrbs1a: (Adult, RT-PCR) PMID:29354154
- khdrbs1b: (Adult, RT-PCR) PMID:29354154
- kif21a: (Adult, RT-PCR) PMID:37932480
- kif3a: (Adult, RT-PCR) PMID:27470972
- kif5aa: (Adult, RT-PCR) PMID:23684767
- kif5ba: (Adult, RT-PCR) PMID:23684767
- kif5bb: (Adult, RT-PCR) PMID:23684767
- kif5c (kinesin family member 5C): (Adult, RT-PCR) PMID:23684767
- kif6: (Adult, RT-PCR) PMID:25283277
- kiss1: (Adult, RT-PCR) PMID:19084576; (Adult, RT-PCR) PMID:18509165
- kiss1ra: (Adult, RT-PCR) PMID:18509165
- kiss2: (Adult, RT-PCR) PMID:32296464; (Adult, RT-PCR) PMID:18927220; 1 more
- kita: (Adult, RT-PCR) PMID:20200213
- kitb: (Adult, RT-PCR) PMID:20200213
- kitlga: (Adult, RT-PCR) PMID:29849943; (Adult, RT-PCR) PMID:20200213; 1 more
- kitlgb: (Adult, RT-PCR) PMID:20200213
- kl: (Adult, RT-PCR) PMID:21725870
- klf17: (Adult, RT-PCR) PMID:35222539
- klhl8: (Adult, RT-PCR) PMID:21047546
- kras: (Adult, RT-PCR) PMID:18682746
- krt4: (Adult, RT-PCR) PMID:17884332
- lbh: (Adult, western) PMID:25999792
- lbhl: (Adult, western) PMID:25999792
- ldb1a: (Adult, RT-PCR) PMID:16815859
- lepa: (Adult, RT-PCR) PMID:19293295; (Adult, RT-PCR) PMID:22841760
- lepb: (Adult, RT-PCR) PMID:36801393; (Adult, RT-PCR) PMID:19293295
- lepr: (Adult, RT-PCR) PMID:19941865
- lgals3b: (Adult, RT-PCR) PMID:17884332
- lhb: (Adult, RT-PCR) PMID:15728795; (Adult, RT-PCR) PMID:18248232; 2 more
- lhcgr: (Adult, RT-PCR) PMID:39475794; (Adult, RT-PCR) PMID:18248232; 10 more
- linc.sox4a: (Adult, RT-PCR) PMID:31043511
- lipca: (Adult, RT-PCR) PMID:24905963
- lmna: (Adult, RT-PCR) PMID:21479207
- lpar1: (Adult, RT-PCR) PMID:18606866
- lpla: (Adult, RT-PCR) PMID:22205629
- lrata: (Adult, RT-PCR) PMID:22205629
- lrrk2 (leucine-rich repeat kinase 2): (Adult, western) PMID:20421934; (Adult, northern) PMID:20421934; 1 more
- lsm14b: (Adult, western) PMID:20979248; (Adult, RT-PCR) PMID:20979248; 1 more
- lss (lanosterol synthase (2,3-oxidosqualene-lanosterol cyclase)): (Adult, RT-PCR) PMID:24357328
- ly86: (Adult, RT-PCR) PMID:25681741; (Adult, RT-PCR) PMID:27402697

Identifier: ZFA:0000403
Synonyms: ovaries
Parent terms: is a gonad; part of female organism; part of endocrine system
Child terms with annotated genes: ovarian follicle (377)
